Transcription factor: HOXB4 (homeobox B4)
Species: Homo sapiens
Database: ChEA3, Enrichr query co-occurrence library
Content: the 300 genes that most often appear with the factor in gene lists submitted for enrichment analysis

Co-occurring genes (299):
HOXB3, HOXB2, HOXB5, HOXB6, HOXB7, HOXB8, HOXA5, HOXB9, HOXC6, HOXA3, NR2F2, HOXC4, GATA3, BHLHE40, TINAGL1, EGR1, HOXA7, DLEC1, IRX3, HOXA9, AURKB, NR2F1, RUNX1, FOXC1, TGFBI,
HOOK2, HOXC8, HOXA4, PXDN, HOXA2, MEIS1, HOXA10, HOXD8, MECOM, THBS1, JUN, GDF15, NCOA3, CYP1B1, CDKN1A, TBX3, HOXC9, TGM2, MSX1, LRIG1, IGFBP4, MEIS2, ETS1, CCND2, FOS,
KLF4, GATA2, TIMP3, TBX2, CCN1, CCND1, DDR2, ID3, SOX9, FLI1, COL4A2, COL1A1, SOCS3, HHAT, EBF1, FOXA1, MEF2C, ACTA2, IGF2, CXCL10, LGALS3, COL3A1, IGFBP5, SGK1, ZEB2,
TSPAN18, LEF1, PITX2, GATD3, EFNA2, PRSS23, VIM, KLF2, CXCR4, ATF3, MAF, HMGA2, PTP4A3, AHNAK, SMIM29, PDGFRA, ZFHX3, WNT5A, HOXC5, HOXA1, ZFP36L1, IGFBP3, HOXC10, EBF3, DUSP6,
CCL2, LOXL2, FST, PXMP2, OSER1, DUSP4, EPAS1, MRTFA, MAFB, TNC, RHOB, TGFB2, COL4A1, HAND2, DCN, GATA6, BCL2, NDRG1, DHRS3, MMP2, MYC, TFAP2A, COL5A1, LPAR1, HIC1,
PPARG, SIX1, ARL4C, TGFBR3, TWIST1, NFIA, AKAP12, ADAMTS1, SERPINE1, PRDM1, ID2, CPA4, IRF1, PGF, KIF26B, SOX4, CD44, NGFR, CCN2, HOXD3, CXCL12, DUSP12, UNC5B, CXXC1, TAGLN,
EMP1, PLPPR3, FHL2, ID1, C1QTNF1, FZD7, COL15A1, NRP1, CAVIN1, DUSP5, GBP2, RUNX2, NR4A2, ZBTB16, COL18A1, GSN, WT1, PRRX1, ANXA2, CAV1, EGR2, FZD2, EBF2, CDKN2B, IER3,
TSHZ3, KRT8, FGFR1, SPARC, ADAM12, PKN1, SULF2, JAG1, THBD, CDH11, JUNB, GBX2, EDN1, PITX1, FN1, FBN1, ANXA1, HSPB1, MLF2, BMP4, IGFBP6, PAX6, COL1A2, CRISPLD2, HOXD10,
SATB1, FOXF1, CEBPA, NPRL3, MMP9, PDGFB, FOXC2, COL12A1, TCF7L2, GADD45B, CDKN2A, CHST11, NFATC1, EPHA4, SFRP1, PRKCSH, LGALS1, HLX, TAL1, PLAT, CNTN1, PDE4B, SLIT2, CHEK2, TSHZ1,
ARID4A, SLIT1, SMAD7, TXNIP, PLAUR, IRS2, NCAM1, MRC2, CELSR1, ITM2C, SERPINB8, MGLL, FOSB, EFNB2, MYCN, GATA4, NOTCH1, GBP3, CDK6, TNFAIP3, DDIT4, DPYSL3, FBN2, ALDH1A3, CACNA1A,
NFIX, PHLDA1, HOXD4, HECA, CEBPB, PCDH7, ADAM19, SNAI2, CEBPD, POLR2D, S100A6, NELL2, RGS2, DACH1, EDNRB, BCL6, CSF1, RUNX1T1, IRX5, EGR3, TRAF3, LGALS13, BST2, KLF6, NID1,
PRPH, COL6A3, PTGS2, HOOK1, MELTF, FOSL2, INHBA, PMEPA1, KRT18, SLC40A1, MMP14, KCTD12, FOSL1, COL5A2, SYNPO, CCDC80, TBX18, ENC1, IFIT3, SEMA3C, FZD9, COL6A2, SKAP1, F2R
